# negative regulation of developmental vegetative growth

Organism: Arabidopsis thaliana
Source: Gene Ontology annotations
Aspect: biological process
Evidence codes: IGI genetic interaction; IMP mutant phenotype

Any process that stops, prevents or reduces the frequency, rate or extent of developmental vegetative growth.

Genes annotated directly (4):
- AT4G20350 (oxidoreductase): involved in, IMP (happens during response to salt stress) PMID:32933187
- AT5G66815 (uncharacterized protein): involved in, IMP PMID:24179095
- GAI (GRAS family transcription factor family protein): involved in, IGI with RGA1 PMID:11606552
- RGA1 (GRAS family transcription factor family protein): involved in, IGI with GAI PMID:11606552

Identifier: GO:1905614
Synonyms: down regulation of developmental vegetative growth; down-regulation of developmental vegetative growth; downregulation of developmental vegetative growth
Parent terms: is a negative regulation of developmental growth; is a regulation of developmental vegetative growth
Regulates: negatively regulates developmental vegetative growth
